Organism: Macaca mulatta
Source: Gene Ontology annotations
Aspect: biological process
Evidence codes: IEA electronic annotation

Genes annotated directly (1):
- NKX2-5 (NK2 homeobox 5): involved in, IEA

Further genes annotated to more specific terms (1):
- GATA4 (GATA binding protein 4)

GO term: septum secundum development
The progression of the septum secundum over time, from its initial formation to the mature structure.
Identifier: GO:0003285
Parent terms: is a atrial septum development
Child terms with annotated genes: atrial septum secundum morphogenesis (1)
